mitochondrion transport along microtubule
Bos taurus, Gene Ontology annotations

The directed movement of a mitochondrion along a microtubule, mediated by motor proteins.

Identifier: GO:0047497
Synonyms: mitochondrial migration along microtubule; mitochondrial transport along microtubule
Parent terms: is a establishment of mitochondrion localization, microtubule-mediated; is a organelle transport along microtubule
Child terms with annotated genes: axonal transport of mitochondrion (10)
Aspect: biological process
Evidence codes: IBA biological aspect of ancestor; IEA electronic annotation; ISS sequence or structural similarity

Genes annotated directly (3):
- KIFBP (kinesin family binding protein): involved in, ISS; IEA
- RHOT1 (ras homolog family member T1): involved in, ISS; IBA
- RHOT2 (ras homolog family member T2): involved in, ISS; IBA

Further genes annotated to more specific terms (10):
- ACTR10 (actin related protein 10)
- ARMCX3 (armadillo repeat containing X-linked 3)
- HDAC6 (histone deacetylase 6)
- HIF1A (hypoxia inducible factor 1 subunit alpha)
- HSBP1 (heat shock factor binding protein 1)
- KIF5A (kinesin family member 5A)
- KIF5B (kinesin family member 5B)
- MGARP (mitochondria localized glutamic acid rich protein)
- NEFL (neurofilament light chain)
- SPAST (spastin)
